Organism: Rattus norvegicus
Source: Rat Genome Database disease ontology annotations
Evidence codes: ISO sequence orthology

Genes annotated directly (3):
- Scnn1b (sodium channel epithelial 1 subunit beta): ISO from ClinVar PMID:15661075
- Scnn1a (sodium channel epithelial 1 subunit alpha): ISO from OMIM; ISO from ClinVar PMID:10403853
- Scnn1g (sodium channel epithelial 1 subunit gamma): ISO from ClinVar PMID:10391210

Disease: Pseudohypoaldosteronism Type IB1, Autosomal Recessive
Identifier: DOID:9006963
Synonyms: PHA1B1
Parent terms: is a autosomal recessive pseudohypoaldosteronism type 1
